Relations of Homo sapiens CEACAM7 in curated interaction databases, through Pathway Commons

CEACAM7 interacts with CEACAM1 (IntAct/BioGRID) [PMID 21982860]; CEACAM6 (IntAct/BioGRID) [PMID 21982860]; GPC1 (BioGRID) [PMID 33961781]; PBRM1 (BioGRID) [PMID 33961781].